# Mental retardation epilepsy

Organism: Homo sapiens
Source: Enrichr library Rare Diseases GeneRIF ARCHS4 Predictions
Set type: genes associated with a disease
Resource: https://www.ncbi.nlm.nih.gov/gene/about-generif

Genes (200):
ABCA2, ADAM11, ADAM22, ADCY1, ADGRB2, ADGRL1, AGAP2, AK5, ANK2, APBB1, APLP1, ARHGEF4, ARNT2, ASPNAT, ATP1A3, ATP1B2, ATP2B2, ATP2B3, ATP6V0A1, ATP9A, B3GAT1, BRSK1, BSN, CA11, CABP1,
CADM2, CADM3, CALM1, CALM3, CAMK2A, CAMK2B, CAMK2N1, CAMKK2, CASKIN1, CCK, CDK5R2, CEND1, CHD5, CHN1, CHRM1, CLIP3, CLSTN3, CNTNAP1, CPLX1, CPLX2, CPNE6, DIRAS1, DIRAS2, DLG2, DLG4,
DLGAP1, DLGAP3, DNAJC6, DNM1, DOCK3, ENO2, EPB41L1, FAIM2, FAM131B, FAM163B, FAM168A, FBXL16, GABBR1, GABRA1, GABRD, GALNT17, GAS7, GDI1, GNAO1, GPRC5B, GRIN1, GRIN2A, HAPLN4, HCN2, HPCA,
HPCAL4, IDS, IQSEC3, JPH3, JPH4, KCNA1, KCNA2, KCNC1, KCNC3, KCNH3, KCNJ4, KCNJ9, KCNQ2, KCNS1, KCNT1, KIAA0513, KIF1A, KIF1B, KIF3C, KIF5A, KNDC1, LGI3, LMTK3, LONRF2, LYNX1,
MAP1A, MAP3K10, MAPK8IP1, MAPK8IP2, MAPRE3, MAPT, MCF2L, MTURN, NAPB, NCDN, NCS1, NDRG2, NDRG4, NFASC, NGEF, NPTX1, NPTXR, NRGN, NRXN2, NYAP1, OLFM1, PACSIN1, PAQR6, PCDHGC5, PDZD4,
PEX5L, PHF24, PHYHIP, PI4KA, PIANP, PKD1, PLEKHB1, PNMA8B, PPFIA3, PPFIA4, PPP2R2C, PPP3R1, PREPL, PRKAR1B, PRRT2, PSD, RAB3A, RAB6B, RAP1GAP, RAPGEF4, RASGRF1, RBFOX1, RIMS3, RP5-1187M17.10, RPH3A,
RUNDC3A, SCAMP5, SCD5, SCN2A, SCN2B, SEPTIN3, SEPTIN4, SEPTIN5, SLC12A5, SLC17A7, SLC1A2, SLC22A17, SLC25A23, SLC6A1, SLC6A17, SLC6A7, SLC8A2, SNAP25, SNAP91, SNCB, SNPH, SPTAN1, SPTBN4, SRCIN1, STMN3,
STX1B, STXBP1, SULT4A1, SV2A, SV2B, SYN1, SYN2, SYNGR1, SYP, SYT1, SYT11, TEF, THRA, TMEM151B, TMEM59L, TMOD2, TPPP, TUBB4A, UNC13A, UNC5A, VAMP2, VSNL1, YWHAG, YWHAH, ZNF365
